Organism: Homo sapiens
Source: Harmonizome dataset TargetScan Predicted Nonconserved microRNA Targets
Set type: microRNA
Association: target gene-microRNA associations predicted using nonconserved miRNA seed sequences
Measurement: association by computational motif search

Genes (615):
CRNKL1, AKTIP, RASA1, RXFP2, TANK, HMG20B, MARCHF7, NRXN3, ESS2, ASTN2, TRMT11, SLC23A3, SEMA4D, CTDSPL, DEFB125, IGLON5, CEACAM21, DNAH5, EMC10, TSPAN6, LDAF1, DHX32, CD96, RGS20, XPA,
ATP6V0A2, TOR1A, SERINC3, CCL22, KRTAP1-5, CATSPER1, ALDOB, TWNK, HCN1, FEZF1, CDH13, STKLD1, LIN9, LRIT3, VTA1, CCDC14, AK8, MS4A2, SLC26A9, FGD5, SCNN1A, KLHL4, SHROOM3, NOMO1, YOD1,
LRRC15, SCAF11, MS4A3, IGSF11, TTC4, TMEM86A, DNAH11, TMEM107, RMDN1, SRSF5, TMEM176A, POLD3, FLCN, OR52K2, RHOH, VPS8, SLC18A1, EXD2, ERLIN2, ASXL1, PLXNB3, TRIB1, MRRF, ZNF416, FOXF2,
NOMO3, RPS9, C2orf80, CD24, ILF3, SQSTM1, BFSP2, RBP1, HGSNAT, PCDH7, TRIM45, STRADA, MVK, METTL1, TMEM150C, HTRA1, LHPP, ACER3, ITSN1, THYN1, DNAAF9, IFNAR1, NINJ2, ARMC7, DNAJB6,
TAPBP, FCRL1, IQCJ, SEC16A, INPP5E, NEIL2, CHTOP, RAD52, ULK2, BTBD9, CRP, RFX2, MIER1, TFRC, PLK4, KIR3DL1, SHISA5, PRKAG1, ZNF248, B3GNT9, TGFBRAP1, ANAPC13, NEU1, SH2D6, PDIA2,
AHSA1, CD160, CCDC86, EMCN, KIR2DL5A, KIR2DL5B, PIN4, KISS1R, KIR3DS1, ABHD2, FOXO1, ZNF561-AS1, LCOR, MARCHF9, BEST1, CDC42BPB, ANAPC11, LRP4, TRADD, FCRL2, CDH23, RIBC1, KIR2DL2, C9orf78, KIR2DL1,
TARM1, ZNF547, GPX4, SIPA1L2, GPSM1, GATA5, ERV3-1, VSIG4, COBL, IGF1, CDC42SE1, NMNAT3, FUT3, FOXD4L1, LIMS1, WDR82, PRR23B, TMEM80, MBLAC1, OTULIN, GORASP1, KIR2DL3, EFCAB13, ELOVL6, EDN2,
SH3BGRL3, AIFM3, TPRG1L, SIRPB1, SHROOM2, GPR146, CRELD1, LGALS9, OSGIN1, TESMIN, CARM1, SGPL1, SLA2, P2RY6, ICOSLG, PSME4, KIR3DL3, ATM, CCNQP1, PSAPL1, CKM, PDE4DIP, MYRIP, ZBTB40, CDK17,
PAGR1, CACNG8, TM2D2, TNMD, SLC17A8, BEAN1, ZIK1, TBX2, GPR62, RAB11A, SLC8B1, PLK2, GGA3, NADK, ADAR, PGLS, XRCC2, EXTL3, REN, HDAC11, INTS6, TYR, KRTAP5-8, NOL3, IRF2,
BAIAP2, SLC2A4RG, LPAR5, SESN1, CD80, DOCK8-AS1, NFKB1, MRPL45, COQ8A, RHBDF2, MMP2, FUT5, KIR2DS5, OR51E1, CCR7, FAM161B, IRF6, CARNS1, MIOX, SRPRB, POU6F1, SLC1A5, DUS1L, ZNF766, RDM1,
RSBN1L, PTPN14, NUDT19, MPPED2, TMEM18, PTCD3, ACP3, DTX4, RRN3, JCAD, GPR156, OPN1MW, IGF2BP3, SPRYD3, TRMU, PHF20L1, ERCC4, RFC3, MLXIPL, SLC11A1, SHC3, AGPAT5, ZFR2, NECTIN2, NELFCD,
CCNO, PPP1R3B, KIR2DS2, WAC, TIMM10B, AMDHD2, KIR2DS4, NCAM1, EXT2, THAP11, PLEKHG4B, FCRL5, PNPLA7, EZR, TIMM22, SLC13A5, OTUB2, ADAM19, RAB3GAP1, ETNK2, PDE4C, EGFL7, HOXB13, BLCAP, NT5E,
MROH2B, PLCXD3, GUCD1, SLC48A1, MBOAT4, LGALS9C, RNF170, F8, BLMH, SLC25A22, PTDSS1, RSAD2, GLB1L2, NRSN1, ANO7, IL20RA, TEDDM1, APLNR, TRABD2B, ZNF445, SLC25A47, FUT6, ZNF536, IRX5, DRC9,
LOXL2, PPFIBP1, RNF43, SACK1C, FMO2, ALS2CL, DHX38, C20orf203, SYT12, SMARCD2, YLPM1, RSAD1, EGLN3, SPECC1L, PKD1L2, PLXNB1, SHCBP1, SEMA3F, LNP1, C2orf72, THAP2, OSCP1, ZNF610, SLC9A9, POLR2C,
OR2W5, ARHGEF4, FSD1, SEMA3B, TSEN2, ICOS, FUNDC2, CACFD1, HAUS2, PABIR2, GLE1, CCDC169, KLHL18, STEAP3, CKMT2, ADRA1D, SECISBP2, PROM2, BSPH1, ARHGEF37, OGFOD3, CDCA4, CXCR1, MAT2B, ACTR2,
PCP4L1, PPP6R2, PDIK1L, ARHGAP36, NDRG3, PRDX6, IL3RA, PDRG1, SLC25A23, PROK2, RBM15B, ZNF81, NASP, ARFGEF3, TADA2B, ZNF473, CBLN2, MRPS25, CHST6, DAP, SPZ1, RECK, LILRA5, CLTCL1, LNX2,
CDC25B, AGBL4, RECQL5, SEL1L, GALNT15, KDM4E, SLITRK1, ZCCHC3, FAM3B, TSHR, ATP2A3, DNAJA1, TTC27, STARD3NL, ATP8B4, PDCL, KLHDC8B, POMT2, CDK14, SLC39A6, RGMA, GRAMD1C, DAB2IP, GOLGA8B, BTBD2,
DLD, EIF4H, DYNLT5, KCNIP3, PDXK, TP73, SLC66A1, KAZN, CAPS, ZNF558, TDRD10, RIN2, MMD, CHRNE, ELFN1, LCNL1, CADPS, KIF13B, ADCYAP1R1, FKBP10, WNT6, CNKSR2, TMEM74, GREB1, WDFY2,
NUP43, HTR3C, RTL4, NMUR2, LYPD5, ENC1, SFXN1, RBM47, OTULINL, PRDM4, OSBPL10, WFDC12, COL8A2, GPIHBP1, CD180, ZCCHC18, DNAL4, RALA, ANGEL1, FAHD1, CCR9, ALDH3A2, DHX8, RIMKLB, TMEM50A,
MRPS12, FAM20A, SLC11A2, CAMKK2, LSMEM2, DCP2, RPS29, ITPRIP, KIAA0319L, SPATA2L, GSTCD, XK, SCML4, FARP1, EEF1A1, TAPT1, SORBS1, LHFPL4, XKR7, TULP4, EFR3B, HERPUD1, RASGEF1A, SLC25A20, DHRS7B,
KBTBD6, SLC16A14, MED24, NPAP1, SDC2, PAQR8, TPRX1, IDH1, AHSA2P, CYP24A1, LINC02694, ACTR5, PARP16, KCNK12, HMBOX1, PARD6A, PHB1, GZF1, CRYM, STN1, FXYD3, DBF4B, PROK1, GFAP, INTS6L,
KHDC4, TOM1L2, OR7D2, APTX, NOS1AP, DYNLT3, VPS13B, SYT6, KRT76, PEA15, DCAF1, BRF2, SENP2, GID8, DHRS12, ZNF792, RFFL, MRPL27, KCNAB2, DSCR4, ZNF609, TLNRD1, TNFAIP8, ADRB2, RTN4RL1,
ARPP19, PCTP, XPC, COL6A3, ARMH4, SSU72, ZNF134, WDR43, KRT16, ZMAT3, KRT13, RPL15, MBD3, NOL12, HRAS, PCYOX1, CD200, ATP6V1C2, SRSF6, C19orf12, IL10RB, MPV17L2, B4GALT1, RPS10-NUDT3, USP15,
BCL2, NLRC3, ATP8B2, RNF8, FAAH2, PSAP, ISCA1, HS3ST5, TIPIN, C14orf119, MCOLN2, ZFP41, EEIG1, SCN2B, SERINC2, NUDT3, BMP8B, TPH2, RCC1, FGFR1OP2, SIRPA, SLC25A29, GPM6B, PDLIM2, CC2D2B,
FSTL3, COQ5, ZNF566, PDE3B, PDE6G, ATP6V1F, PRAMEF1, PRELID2, SH2D1B, COA7, RPH3AL, RNFT2, LRRC8B, HNMT, CD3E

Gene set: hsa-miR-4530
Link: http://www.targetscan.org/cgi-bin/targetscan/vert_70/targetscan.cgi?mirg=hsa-miR-4530
